# MAGNOLOL

Organism: Homo sapiens
Source: Probes & Drugs

Targets (23):
- AKR1B1 (aldo-keto reductase family 1 member B): biochemical pActivity 4.55
- ALDH1A1 (aldehyde dehydrogenase 1 family member A1): biochemical pActivity 4.4
- ALDH2 (aldehyde dehydrogenase 2 family member): biochemical pActivity 4.24
- CNR1 (cannabinoid receptor 1): cellular pActivity 5.12
- CNR2 (cannabinoid receptor 2): cellular pActivity 5.66
- FTL (ferritin light chain): biochemical pActivity 4.75
- GAA (alpha glucosidase): biochemical pActivity 4.5
- GABRA1 (gamma-aminobutyric acid type A receptor subunit alpha1): cellular pActivity 4.43
- GABRB2 (gamma-aminobutyric acid type A receptor subunit beta2): cellular pActivity 4.43
- GABRG2 (gamma-aminobutyric acid type A receptor subunit gamma2): cellular pActivity 5.32
- HPGD (15-hydroxyprostaglandin dehydrogenase): biochemical pActivity 4.5
- KCNK1 (potassium two pore domain channel subfamily K member 1): inhibitor; biochemical pActivity 5.21
- KCNMA1 (potassium calcium-activated channel subfamily M alpha 1): activator; biochemical pActivity 6.0
- KDM4E (lysine demethylase 4E): biochemical pActivity 4.55
- KMT2A (lysine methyltransferase 2A): biochemical pActivity 4.68
- MAPT (microtubule associated protein tau): biochemical pActivity 4.65
- MEN1 (menin 1): biochemical pActivity 4.68
- NPSR1 (neuropeptide S receptor 1): biochemical pActivity 4.9
- PPARD (peroxisome proliferator activated receptor delta): biochemical pActivity 4.94
- PPARG (peroxisome proliferator activated receptor gamma): biochemical pActivity 6.06
- RORC (RAR related orphan receptor C): biochemical pActivity 4.65
- TGR: biochemical pActivity 4.25
- TIMM10 (translocase of inner mitochondrial membrane 10): biochemical pActivity 4.17
